Gene list: Mental Retardation
Species: Homo sapiens
Database: Harmonizome dataset DisGeNET Gene-Disease Associations
Link: https://www.disgenet.org/browser/0/1/0/C0796159
Set type: disease
Association: gene-disease associations curated from genetic association studies
Measurement: genetic association by data aggregation from genome-wide association and other genetic association studies

Genes (688):
PNPLA6, DIPK2A, LGR4, RASGRF1, SMC1A, CDK5, MRGPRF, RAB3GAP1, GDNF, LINGO1, QDPR, VCX2, SLC6A8, MAN1B1, SLC1A1, MAP3K8, CERT1, PEX7, ARID1A, COMT, UXT, ZFYVE26, NUFIP2, SLC1A3, CDC42BPA,
CCL4L1, NRXN1, RCOR1, TRPC5, TGFBR2, DMXL2, LEPR, ZNF592, HBA2, OGT, EYA4, PJA1, TMEM185A, PACS1, NLGN3, CHAMP1, CPS1, AGPAT2, STS, ADAT3, TSC1, EIF4E, P2RY8, CHD3, PAMR1,
FOXG1, PTRH2, AP1S2, DIPK2B, EIF2S1, KLF8, CASR, KIF1A, DNMT3B, THOC2, ITGB2, RAB39B, AFF2, BCHE, ST3GAL3, CC2D1A, SOBP, DLG3, ASPM, EIF2S3, DLX2, CRADD, MED23, FGF13, FBXO31,
CC2D2A, ARHGAP11A, CLK2, DYRK1A, NCS1, TRPV6, ABCG2, CNKSR2, SMARCA4, ENOPH1, CDKN2A, ZNF711, FAM111A, IQSEC2, CCL4L2, PAFAH1B3, CALR, NLGN4Y, SMARCA1, SRGAP2, OPN1LW, UROC1, DES, SRF, RPP14,
STXBP1, MTHFR, ELP4, VCX3A, FOXP1, CTNND2, POMGNT1, MRPS14, TOR3A, PPP2R5D, NEU1, HCFC1, FOXC1, HCN4, IL1B, GEN1, NAA15, MEIS2, RPL10, MT-CYB, HNRNPH1, ELN, NSUN2, LONP1, LAMA2,
KPTN, RAB3A, CAMK2A, DICER1, TP53, SLC2A1, IL1A, OXA1L, TSPAN7, WWOX, TNFRSF10C, GPHN, EDIL3, TAF13, ARMC9, SALL1, TRPV4, STRA6, ZNF385B, ODAD2, IGFBP1, MID2, EDC3, GRIN2B, HEPACAM2,
FXR1, MECP2, PDC, ATR, MAGT1, UBE3A, NEFL, SF3B6, MPZ, NLGN4X, PAX3, NOP2, STAG1, ADNP, KIF11, CTNNB1, HSPA9, XK, FOLR1, SLC9A7, MPP7, RBM8A, ALAS2, CD59, VAMP2,
DOP1B, HDAC8, USP27X, GNB1, DOCK8, CDK5R1, FGD1, IL17RB, CACUL1, EIF2S2, AMHR2, SRSF2, BRCA1, POU3F3, MINDY3, SLC25A12, THAP11, PHF6, HSD17B10, VCX3B, SC5D, FXR2, AUTS2, NRCAM, PCBP4,
SMARCE1, TCF4, PTEN, TNIK, SHROOM4, RAB40AL, PPP1R12A, GPT2, DMD, TSHR, RCAN1, SLC9A9, CASK, MBD2, CA2, DYM, REST, IMMT, RAI1, SHANK3, MAOA, TECR, ARX, APP, MBP,
BCAS4, NDST1, CDC42, SOX3, GMPPB, PIK3CD, NR3C1, PAFAH1B1, CHD7, DDX3X, TRIP12, NOLC1, NFE2L2, PTCHD1, ACSL4, CLCN4, TTI2, KIF7, UBE2K, CHRM5, FMR1, IL6, PPP2R1A, TUBA1A, NUCLEOLIN,
SLC9A6, MUL1, RBFOX1, FOSL1, KCNQ2, SLC16A2, UBR1, SNX27, PIK3CA, CDKN1C, FRMPD4, TLR3, WT1, SCAMP4, MAGED2, ALB, FKTN, PRRG4, GNAS, MAK16, RUNX1, MBOAT7, IL1RAPL2, KLHL15, GDI2,
SMOC1, PGK1, ST14, ARHGAP1, TESC, GPD2, KMT2D, KDM5C, DCX, TSC2, SLC38A5, MBD5, GDI1, PRKN, DRD4, METTL23, IGF1, FGFR3, CREBBP, NEUROD1, TGFBR1, ARSD, ETS2, ARID1B, CADM1,
NIPBL, SYN1, SMS, SIL1, POU1F1, AQP9, TGIF1, AMH, PAK3, VPS13B, GPI, AMIGO2, SLC4A10, DPP6, GRIA4, GRIA3, TBP, OFD1, ALG13, RAG2, PAH, AR, DHCR7, KAT6B, NTHL1,
GJD2, EEF1A2, CRBN, BRAF, POMT1, VCY, PIGW, CYB5R3, PLAG1, KCNQ5, NEDD4, MNAT1, PDIA3, TANGO2, WASF1, RHO, NTRK1, SIM2, SOS1, ZDHHC9, SCN3A, KIRREL3, TRIO, PQBP1, EFNB1,
PAX6, NPAS3, NAGLU, SPAST, MED12, CBLL2, SMARCA2, RPS6KA3, MYT1L, TBC1D24, PHOX2A, LAMTOR2, LMAN2L, GRIN1, GARS1, DTL, RABEP2, CAV3, OMG, CLIC2, DIO2, HPRT1, PITRM1, RLIM, RNPS1,
OCRL, SOD1, IMPA1, MACROD2, BAMBI, ANK3, FKRP, ASH1L, ERCC2, LOC105375355, TRAPPC2, ARHGEF6, ZNF81, PGAP1, DLD, GDF10, GPC3, RUSC2, HNMT, DAG1, MAPT, HIVEP2, POLA1, ITGA6, TMEM47,
CHL1, TAF1, HERC2, CAT, ZNF674, NPHP1, G6PD, IGF1R, RUNX1T1, FLNA, PHF8, DAXX, KCNH1, DSCAM, CD38, SMC3, TBC1D25, SLC26A4, FLT1, IGFBP3, ELP2, CDK5RAP2, RBBP7, COL2A1, RBFOX2,
L1CAM, IL1RAP, CNTNAP2, KMT2B, SLC4A4, GRIN2A, TLR4, TMEM240, REEP1, KAT6A, TAT, HMGA2, TLK2, HYLS1, FSIP1, TSPO, CNNM2, SFI1, TYMS, MFN2, GCHFR, COX8A, LINS1, NLGN2, CLN8,
TAOK1, IDS, SHANK2, IDUA, PUS3, ANXA1, KDM5B, ANKRD1, GRM7, WRN, BRCA2, CHRM3, PRRT2, LETM1, BDNF, TTR, NXPH1, S100A9, SUB1, KIF4A, UPF3B, UBE2A, POMT2, DIP2B, KCNIP1,
ELMOD1, MCPH1, FCN2, CDCA5, HEPACAM, COQ4, F9, DHX34, WNK3, AGTR2, WAC, PLCH2, SCN2A, ASRGL1, AQP2, KCNJ6, DYNC1H1, IL12A, RBL2, AHI1, RASA1, WASHC4, SYNGAP1, SRGAP1, ZCCHC12,
ZEB2, FOXP2, ARHGAP26, PYCR1, SCLY, SULT1E1, PTCH1, TRAPPC9, SLC12A3, POU3F4, DBN1, FMN2, NONO, CAMK2B, MYT1, SLC6A17, TUSC3, PIGV, HOXD13, NEXMIF, PMM2, LAS1L, PAG1, AIFM1, AFF3,
PDGFRB, NF1, TWIST1, THRA, GRM5, PITX3, NR0B1, ZC3H14, DPF2, ATRX, ASL, STEEP1, SETBP1, HOXA1, USP9X, GATAD2B, RNF112, TBX3, VCX, OPHN1, CENPT, KMT5B, ASAH1, USP11, MEF2C,
CCL4, DLL1, CIC, NLGN1, TAL1, GRIK2, ARHGEF7, APC, ZDHHC15, AGFG1, FERRY3, CDH15, RAC1, TBCE, ZMYM3, GRIK4, SRPX2, NPAS4, PC, CD34, RBM19, GK, CNTN4, PRSS12, LOC102724560,
GH1, ZNF41, TMCO1, TCF20, WDR81, GTF2I, SRM, PGAP2, EPB41L1, LAMP2, BRD2, CBS, IL18RAP, SNAP25, NSD1, SOX11, FTSJ1, ARHGEF9, AVPR2, FUS, RBMX, VLDLR, ZBTB18, HTT, UROD,
KRT7, ATP1A2, NDP, CHM, CLTC, CDK2AP2, HBA1, PCDH19, TMEM127, ELK1, PURA, KMT2E, RAB7A, EXT1, CUL4B, BRWD3, HUWE1, SERPINA4, NLRP3, ALDH3A2, HTR1A, KIF1B, MED13L, DNAJC6, OLIG2,
DLX1, CLDN14, SEMA5A, PLP2, IDH2, ST3GAL4, BSCL2, SYT1, ACTB, SCN8A, ZMYM2, RPS6KA6, HRAS, BLTP1, PIK3CB, ADSL, SMARCB1, UCN, ATP6AP2, CACNG2, ZNF630, AQP4, MAOB, DCAF17, TAF2,
NUS1, PIP, KDM7A, AP1S1, HNRNPR, AIF1, NCOA6, SRGAP3, PCLO, PIK3CG, PAPSS2, TBL1XR1, TBX1, LEPROT, FOXL2, SYP, PIGG, SETD5, GFAP, ZMYND11, BBS2, IL1RAPL1, LAD1, SLC9C2, TCF12,
CA8, APOE, SPG11, DEAF1, ANOS1, CDKL5, ACHE, HNRNPH2, SET, MAD2L1BP, CTCF, IGF2, CALCR
